Organism: Danio rerio
Source: FishEnrichr library GO Biological Process 2018
Set type: genes annotated to a Gene Ontology biological process

Genes (33):
- atm (ATM serine/threonine kinase)
- atr (ATR checkpoint kinase)
- bag6l (BCL2 associated athanogene 6, like)
- baxa (BCL2 associated X, apoptosis regulator a)
- baxb (BCL2 associated X, apoptosis regulator b)
- bbc3 (BCL2 binding component 3)
- bcl2a (BCL2 apoptosis regulator a)
- bcl2b (BCL2 apoptosis regulator b)
- bcl2l1 (BCL2 like 1)
- bcl2l10 (BCL2 like 10)
- bcl2l16 (BCL2 like 16)
- boka (BCL2 family apoptosis regulator BOK a)
- bokb (BCL2 family apoptosis regulator BOK b)
- casp2 (caspase 2, apoptosis-related cysteine peptidase)
- casp9 (caspase 9, apoptosis-related cysteine peptidase)
- chek1 (checkpoint kinase 1)
- coa8 (cytochrome c oxidase assembly factor 8)
- crip1 (cysteine rich protein 1)
- ddit3 (DNA damage inducible transcript 3)
- diabloa (diablo, IAP-binding mitochondrial protein a)
- diablob (diablo, IAP-binding mitochondrial protein b)
- jmy (junction mediating and regulatory protein, p53 cofactor)
- mcl1a (MCL1 apoptosis regulator, BCL2 family member a)
- mcl1b (MCL1 apoptosis regulator, BCL2 family member b)
- msh6 (mutS homolog 6 (E. coli))
- pycard (PYD and CARD domain containing)
- rps19 (ribosomal protein S19)
- rps29 (ribosomal protein S29)
- tmem117 (transmembrane protein 117)
- tp53 (tumor protein p53)
- tp63 (tumor protein p63)
- zgc:153993 (zgc:153993)
- znf385b (zinc finger protein 385B)

Set: intrinsic apoptotic signaling pathway (GO:0097193)
